glycogen storage disease Ic
Homo sapiens, Rat Genome Database disease ontology annotations

A glycogen storage disease I that has material basis in homozygous or compound heterozygous mutation in the G6PT1 gene (SLC37A4), which encodes glucose-6-phosphate translocase, on chromosome 11q23. G6PT1 is also the site of the defect in glycogen storage disease Ib.

Identifier: DOID:0081331
Synonyms: GSD1C; GSD IC
Parent terms: is a autosomal recessive disease; is a glycogen storage disease I
Evidence codes: EXP inferred from experiment; IAGP association of genotype and phenotype

Genes annotated directly (1):
- SLC37A4 (solute carrier family 37 member 4): EXP from CTD; IAGP from OMIM; IAGP from ClinVar PMID:21629566; 2 more
